Set: Minimal change disease
Species: Homo sapiens
Database: Enrichr library Rare Diseases GeneRIF ARCHS4 Predictions
Set type: genes associated with a disease
Resource: https://www.ncbi.nlm.nih.gov/gene/about-generif

Genes (200):
TICAM1, IFNGR2, SLC38A10, IL17RA, LRP10, OGFRL1, PFKFB3, GRINA, PTPRJ, PPARD, TPCN1, CD4, IL13RA1, GRN, PPP1R12C, PPP1R18, PNPLA6, TGFBR2, LILRB2, ABCD1, PICALM, ANXA11, TNS3, SPSB1, AMPD3,
HELZ2, KLF13, MAPKAPK2, ADGRE2, TCIRG1, PPM1M, MAN2B1, HCK, RELB, ENG, TYMP, TBC1D2B, MSN, TMEM63B, CCR1, PLAUR, MOB3C, RAB35, TNFRSF1B, PLXNB2, H6PD, MAP3K11, TGOLN2, CXCL16, MYO9B,
ACSL1, EHD1, MYH9, SIRPA, TLN1, ARHGEF2, TPP1, NCF2, MVP, PXDC1, C3AR1, CSF1R, BCL3, PSAP, NUCB1, FMNL1, STAT6, TGFB1, MGAT1, DNM2, WDR81, TLR2, STK40, NINJ1, PLXND1,
TOM1, ECE1, BCL6, TNIP1, GAA, SLC6A6, SIGLEC9, RAPGEF1, SLC43A2, TNFRSF1A, SUN2, RAB5C, VASP, SLC15A3, PIK3R5, WDR1, MCL1, NADK, AQP9, ZDHHC5, TMEM127, GAK, MINK1, ZSWIM8, ELF4,
CHPF2, GNS, FBRS, ZC3H12A, ARHGAP31, LILRB3, TMBIM1, CTDSP1, HLA-A, TLR4, TLR8, PILRA, PHC2, SDF4, STXBP2, SPI1, APOBR, ARAP1, MAP3K3, ARHGAP27, PACSIN2, FLII, SBNO2, PTAFR, LAPTM5,
CD14, TAP1, FOSL2, EHBP1L1, RIPK1, LGALS9, ARHGEF11, ADAM8, CHST15, GNAI2, LITAF, IGF2R, THEMIS2, TRIM25, SPHK1, CSF2RB, PARP10, ELL, DENND5A, TAOK2, GMIP, ISY1-RAB43, RXRA, ZNF710, MMP14,
ITGAX, TYK2, GPR84, IL6R, EMILIN2, NDST1, CHMP4B, ZYX, TEP1, LAMP1, C5AR1, NFKB2, OGFR, LYN, ICAM1, PLEKHO2, CD68, RNF19B, TFE3, PLEKHM2, SUSD6, LASP1, KHNYN, FURIN, UNC93B1,
SECTM1, STX11, SRC, TNFRSF14, METRNL, CTSZ, SLC16A3, EFHD2, TNFAIP2, ITM2B, CCR5, AP5B1, GBP2, LRP1, CTSA, SQOR, CEBPB, CYBB, NOD2, NPL, OSCAR, FCGRT, PRKCD, IER3, CTSS
